Organism: Homo sapiens
Source: Harmonizome dataset PFOCR Pathway Figure Associations 2023
Set type: pathway

Genes (9):
- CSNK1A1 (casein kinase 1 alpha 1)
- DVL2 (dishevelled segment polarity protein 2)
- JUN (Jun proto-oncogene, AP-1 transcription factor subunit)
- MYC (MYC proto-oncogene, bHLH transcription factor)
- NKD2 (NKD inhibitor of Wnt signaling pathway 2)
- PPP2R1B (protein phosphatase 2 scaffold subunit Abeta)
- RHOA (ras homolog family member A)
- WNT11 (Wnt family member 11)
- WNT2 (Wnt family member 2)

Gene list: PMC3035594__F3
Integrated view of Wnt pathway (Pathway Figure Optical Character Recognition, )
Study: PMC3035594
Link: https://pfocr.wikipathways.org/figures/PMC3035594__F3.html
